microRNA set: INO80C
Species: Homo sapiens
Database: miEAA, miRTarBase mature

microRNAs (14):
- hsa-miR-548bb-3p
- hsa-miR-510-3p
- hsa-miR-494-3p
- hsa-miR-548z
- hsa-miR-6509-3p
- hsa-miR-543
- hsa-miR-124-3p
- hsa-miR-4436b-5p
- hsa-miR-9-3p
- hsa-miR-548ac
- hsa-miR-548d-3p
- hsa-miR-548as-3p
- hsa-miR-3692-3p
- hsa-miR-548h-3p
